FAM45A
Homo sapiens, Enrichr library BioPlex 2017

Set type: proteins that physically interact with the named protein or belong to its complex
Resource: http://bioplex.hms.harvard.edu/

Genes (18):
VPS29, COMMD7, COMMD4, VPS26C, NMT2, VPS35L, CCDC93, COMMD5, COMMD10, DENND10P1, COMMD3, COMMD6, COMMD1, ADIPOR1, CCDC22, COMMD8, COMMD9, COMMD2
